Gene list: pulmonary microvascular endothelial cell
Species: Homo sapiens
Database: Harmonizome dataset TISSUES Text-mining Tissue Protein Expression Evidence Scores
Set type: tissue
Association: protein-tissue associations from automated text-mining of biomedical literature
Measurement: association by text-mining

Genes (121):
- ICAM1 (intercellular adhesion molecule 1)
- BMPR2 (bone morphogenetic protein receptor type 2)
- SELE (selectin E)
- RAC3 (Rac family small GTPase 3)
- RAC1 (Rac family small GTPase 1)
- NOS3 (nitric oxide synthase 3)
- PRDX6 (peroxiredoxin 6)
- VCAM1 (vascular cell adhesion molecule 1)
- EDN1 (endothelin 1)
- CDH5 (cadherin 5)
- CYBB (cytochrome b-245 beta chain)
- CAV1 (caveolin 1)
- CXCL8 (C-X-C motif chemokine ligand 8)
- ANGPTL4 (angiopoietin like 4)
- GREM1 (gremlin 1, DAN family BMP antagonist)
- CNOT7 (CCR4-NOT transcription complex subunit 7)
- TNF (tumor necrosis factor)
- ADM2 (adrenomedullin 2)
- TJP1 (tight junction protein 1)
- HMOX1 (heme oxygenase 1)
- ALB (albumin)
- HIF1A (hypoxia inducible factor 1 subunit alpha)
- CACNA1G (calcium voltage-gated channel subunit alpha1 G)
- VEGFA (vascular endothelial growth factor A)
- EDNRB (endothelin receptor type B)
- AKT1 (AKT serine/threonine kinase 1)
- XDH (xanthine dehydrogenase)
- TRPV4 (transient receptor potential cation channel subfamily V member 4)
- IL1B (interleukin 1 beta)
- DECR1 (2,4-dienoyl-CoA reductase 1)
- PTGER4 (prostaglandin E receptor 4)
- PGF (placental growth factor)
- ADCY10 (adenylate cyclase 10)
- SRC (SRC proto-oncogene, non-receptor tyrosine kinase)
- ALCAM (activated leukocyte cell adhesion molecule)
- EGLN1 (egl-9 family hypoxia inducible factor 1)
- RAB40AL (RAB40A like)
- NPTXR (neuronal pentraxin receptor)
- TRPC4 (transient receptor potential cation channel subfamily C member 4)
- ITGB5 (integrin subunit beta 5)
- ITGA4 (integrin subunit alpha 4)
- ACE2 (angiotensin converting enzyme 2)
- VWF (von Willebrand factor)
- MYLK (myosin light chain kinase)
- MAP6 (microtubule associated protein 6)
- PDE4A (phosphodiesterase 4A)
- DCTN2 (dynactin subunit 2)
- CALCRL (calcitonin receptor like receptor)
- IL17RC (interleukin 17 receptor C)
- DSTN (destrin, actin depolymerizing factor)
- IL6 (interleukin 6)
- NAB2 (NGFI-A binding protein 2)
- RNASE2 (ribonuclease A family member 2)
- MARCKS (myristoylated alanine rich protein kinase C substrate)
- F8 (coagulation factor VIII)
- CNOT1 (CCR4-NOT transcription complex subunit 1)
- ELAVL1 (ELAV like RNA binding protein 1)
- CCL2 (C-C motif chemokine ligand 2)
- PTGS2 (prostaglandin-endoperoxide synthase 2)
- SLC25A16 (solute carrier family 25 member 16)
- ADCY2 (adenylate cyclase 2)
- PTPA (protein phosphatase 2 phosphatase activator)
- HDGF (heparin binding growth factor)
- RDX (radixin)
- SIRT4 (sirtuin 4)
- SEMA7A (semaphorin 7A (JohnMiltonHagen blood group))
- SPTAN1 (spectrin alpha, non-erythrocytic 1)
- SELL (selectin L)
- FLT1 (fms related receptor tyrosine kinase 1)
- HBA1 (hemoglobin subunit alpha 1)
- EGLN3 (egl-9 family hypoxia inducible factor 3)
- SERPINE1 (serpin family E member 1)
- BCAM (basal cell adhesion molecule (Lutheran blood group))
- PLA2G4A (phospholipase A2 group IVA)
- RETNLB (resistin like beta)
- HBA2 (hemoglobin subunit alpha 2)
- ACE (angiotensin I converting enzyme)
- RAB1A (RAB1A, member RAS oncogene family)
- DDAH1 (dimethylarginine dimethylaminohydrolase 1)
- MSN (moesin)
- NAMPT (nicotinamide phosphoribosyltransferase)
- RDH11 (retinol dehydrogenase 11)
- FN1 (fibronectin 1)
- CASP3 (caspase 3)
- LDHA (lactate dehydrogenase A)
- SOD2 (superoxide dismutase 2)
- ARHGAP35 (Rho GTPase activating protein 35)
- IL18BP (interleukin 18 binding protein)
- PDE4B (phosphodiesterase 4B)
- SEMA6C (semaphorin 6C)
- RAC2 (Rac family small GTPase 2)
- CCN2 (cellular communication network factor 2)
- NOS2 (nitric oxide synthase 2)
- MAPK14 (mitogen-activated protein kinase 14)
- FOXC2 (forkhead box C2)
- CSN2 (casein beta)
- PTGIR (prostaglandin I2 receptor)
- GPX1 (glutathione peroxidase 1)
- CDH2 (cadherin 2)
- RAMP3 (receptor activity modifying protein 3)
- SRSF2 (serine and arginine rich splicing factor 2)
- OCLN (occludin)
- CAST (calpastatin)
- MAPK11 (mitogen-activated protein kinase 11)
- JUNB (JunB proto-oncogene, AP-1 transcription factor subunit)
- SELP (selectin P)
- AGER (advanced glycosylation end-product specific receptor)
- MPO (myeloperoxidase)
- THBS2 (thrombospondin 2)
- PDE5A (phosphodiesterase 5A)
- MAPKAPK2 (MAPK activated protein kinase 2)
- NEDD4L (NEDD4 like E3 ubiquitin protein ligase)
- KRT19 (keratin 19)
- CAT (catalase)
- PTGDR2 (prostaglandin D2 receptor 2)
- GUCY2C (guanylate cyclase 2C)
- NPR1 (natriuretic peptide receptor 1)
- EFNA1 (ephrin A1)
- MAPT (microtubule associated protein tau)
- PDE4D (phosphodiesterase 4D)
- CLCN3 (Cl-/H+ antiporter 3)
